Mild intellectual disability (part 2 of 2)
Homo sapiens, Human Phenotype Ontology gene annotations

Mild intellectual disability (ID) is defined as a type of ID characterized by mildly sub-average adaptive functioning and intellectual functioning, with an intelligence quotient (IQ) the range of 50-69.

Identifier: HP:0001256
Synonyms: Intellectual disability, mild; Mental retardation, borderline-mild; Mild and nonprogressive mental retardation; Mild mental retardation
Parent terms: is a Intellectual disability

Genes with this phenotype in their diseases, continued:
- MT-ATP6: Familial infantile bilateral striatal necrosis (ORPHA:225154, frequent)
- MT-TL1: Mitochondrial DNA-related progressive external ophthalmoplegia (ORPHA:663, occasional)
- MT-TL2: Mitochondrial DNA-related progressive external ophthalmoplegia (ORPHA:663, occasional)
- MT-TN: Mitochondrial DNA-related progressive external ophthalmoplegia (ORPHA:663, occasional)
- MT-TS1: Mitochondrial DNA-related progressive external ophthalmoplegia (ORPHA:663, occasional)
- MTHFD1: combined immunodeficiency and megaloblastic anemia with or without hyperhomocysteinemia (OMIM:617780, 1/1)
- MTRFR: Autosomal recessive spastic paraplegia type 55 (ORPHA:320375, frequent)
- MTSS2: intellectual developmental disorder with ocular anomalies and distinctive facial features (OMIM:620086, 3/3)
- MYCN: Feingold syndrome type 1 (OMIM:164280, 39/77)
- MYT1L: MYT1L-related developmental delay-intellectual disability-obesity syndrome (ORPHA:647799, occasional)
- NAA60: basal ganglia calcification, idiopathic, 9, autosomal recessive (OMIM:620786, 3/10)
- NAGA: alpha-N-acetylgalactosaminidase deficiency type 2 (OMIM:609242, 1/1); Alpha-N-acetylgalactosaminidase deficiency type 2 (ORPHA:79280, very frequent)
- NARS2: combined oxidative phosphorylation defect type 24 (OMIM:616239, 1/2)
- NAV3: neurodevelopmental disorder with poor or absent speech, dysmorphic facies, and behavioral abnormalities (OMIM:621182, 10/17)
- NDN (necdin, MAGE family member): Prader-Willi syndrome due to maternal uniparental disomy of chromosome 15 (ORPHA:98754, frequent); Prader-Willi syndrome due to paternal deletion of 15q11q13 type 2 (ORPHA:177904, occasional); Prader-Willi syndrome due to paternal deletion of 15q11q13 type 1 (ORPHA:177901, occasional)
- NDP: Familial exudative vitreoretinopathy (ORPHA:891, occasional)
- NF1: neurofibromatosis type 1 (OMIM:162200)
- NFE2L2: immunodeficiency, developmental delay, and hypohomocysteinemia (OMIM:617744)
- NFIX (nuclear factor I X): Malan overgrowth syndrome (ORPHA:420179, occasional)
- NGF: Hereditary sensory and autonomic neuropathy type 5 (ORPHA:64752, frequent); hereditary sensory and autonomic neuropathy type 5 (OMIM:608654, occasional)
- NIT1: brain small vessel disease 4 (OMIM:621313, 1/1)
- NKX2-1: Brain-lung-thyroid syndrome (ORPHA:209905, occasional)
- NLGN4X: autism, susceptibility to, X-linked 2 (OMIM:300495, 5/7)
- NONO: Macrocephaly-intellectual disability-left ventricular non compaction syndrome (ORPHA:466791, frequent)
- NOTCH3: autosomal recessive cerebral arteriopathy with subcortical infarcts and leukoencephalopathy 1 (OMIM:621295, 3/3)
- NR4A2: intellectual developmental disorder with language impairment and early-onset DOPA-responsive dystonia-parkinsonism (OMIM:619911, 3/3)
- NSD1: Sotos syndrome (ORPHA:821, frequent); Sotos syndrome (OMIM:117550, 2/7)
- NSDHL: CHILD syndrome (OMIM:308050)
- NTN1: mirror movements 1 (OMIM:157600, very rare); Familial congenital mirror movements (ORPHA:238722, very rare)
- NTNG1: Atypical Rett syndrome (ORPHA:3095, occasional)
- NTRK1: Hereditary sensory and autonomic neuropathy type 5 (ORPHA:64752, frequent)
- NUP54: Familial infantile bilateral striatal necrosis (ORPHA:225154, frequent)
- NUP62: Familial infantile bilateral striatal necrosis (ORPHA:225154, frequent)
- OCA2: Prader-Willi syndrome due to maternal uniparental disomy of chromosome 15 (ORPHA:98754, frequent); Prader-Willi syndrome due to paternal deletion of 15q11q13 type 2 (ORPHA:177904, occasional); Prader-Willi syndrome due to paternal deletion of 15q11q13 type 1 (ORPHA:177901, occasional)
- ORC1: Meier-Gorlin syndrome 1 (OMIM:224690, 1/2)
- OTX2: syndromic microphthalmia type 5 (OMIM:610125, 1/3)
- PAFAH1B1: Lissencephaly due to LIS1 mutation (ORPHA:95232, occasional)
- PAN2 (poly(A) specific ribonuclease subunit PAN2): developmental delay with variable cardiac and renal congenital anomalies and dysmorphic facies (OMIM:621384, 1/1)
- PCDH19: PCDH19 clustering epilepsy (ORPHA:714652, occasional)
- PCNA: PCNA-related progressive neurodegenerative photosensitivity syndrome (ORPHA:438134, frequent)
- PDSS1: deafness-encephaloneuropathy-obesity-valvulopathy syndrome (OMIM:614651, 2/2)
- PEX10: Autosomal recessive ataxia due to PEX10 deficiency (ORPHA:247815, frequent)
- PEX11B: peroxisome biogenesis disorder 14B (OMIM:614920, 1/1)
- PGAP1: Autosomal recessive spastic paraplegia type 67 (ORPHA:401820, frequent)
- PGAP2: hyperphosphatasia with impaired intellectual development syndrome 3 (OMIM:614207, 1/2)
- PHF8: X-linked intellectual disability, Siderius type (ORPHA:85287, very frequent); intellectual developmental disorder, X-linked, syndromic, Siderius type (OMIM:300263, 7/7)
- PIEZO2: Gordon syndrome (OMIM:114300, 2/15)
- PIK3CA: Cowden syndrome 5 (OMIM:615108, 12%)
- PIK3R1: SHORT syndrome (OMIM:269880, 4/8)
- PITRM1: spinocerebellar ataxia, autosomal recessive 30 (OMIM:619405, 2/2)
- PLP1: Pelizaeus-Merzbacher disease, classic form (ORPHA:280219, very frequent); hereditary spastic paraplegia 2 (OMIM:312920, 3/11)
- PNPLA2: neutral lipid storage myopathy (OMIM:610717, 2/3); Neutral lipid storage disease with myopathy (ORPHA:98908, occasional)
- PNPLA6: Boucher-Neuhauser syndrome (OMIM:215470, 6/9)
- POGZ: White-Sutton syndrome (ORPHA:468678, frequent)
- POLA1: X-linked intellectual disability, Van Esch type (ORPHA:163976, very frequent)
- POLR3A: Tremor-ataxia-central hypomyelination syndrome (ORPHA:447896, frequent)
- POLR3B: leukodystrophy, hypomyelinating, 8, with or without oligodontia and/or hypogonadotropic hypogonadism (OMIM:614381, 3/4)
- POMGNT1: Congenital muscular dystrophy with cerebellar involvement (ORPHA:370959, occasional)
- POMK: Congenital muscular dystrophy with cerebellar involvement (ORPHA:370959, occasional)
- POMT1: Congenital muscular dystrophy with cerebellar involvement (ORPHA:370959, occasional)
- POMT2: Congenital muscular dystrophy with cerebellar involvement (ORPHA:370959, occasional)
- POU3F4: Xq21 microdeletion syndrome (ORPHA:1435, frequent)
- POU4F1: Non-progressive cerebellar ataxia with intellectual disability (ORPHA:314647, very frequent)
- PPP2R3C: XY type gonadal dysgenesis-associated anomalies syndrome (ORPHA:1770, very frequent)
- PQBP1: X-linked intellectual disability, Sutherland-Haan type (ORPHA:93950, occasional); X-linked intellectual disability, Porteous type (ORPHA:93945, very frequent)
- PRMT7: short stature-brachydactyly-obesity-global developmental delay syndrome (OMIM:617157, 3/6); Short stature-brachydactyly-obesity-global developmental delay syndrome (ORPHA:464288, frequent)
- PRPS1: Lethal ataxia with deafness and optic atrophy (ORPHA:1187, frequent)
- PRRT2: Paroxysmal exertion-induced dyskinesia (ORPHA:98811, very rare)
- PSMB8: proteasome-associated autoinflammatory syndrome 1 (OMIM:256040, 3/12)
- PSMD12: 17q24.2 microdeletion syndrome (ORPHA:529962, very frequent); Stankiewicz-Isidor syndrome (OMIM:617516, 5/5)
- PTEN (phosphatase and tensin homolog): Juvenile polyposis of infancy (ORPHA:79076, occasional); Cowden syndrome 1 (OMIM:158350)
- PTPN11: Noonan syndrome with multiple lentigines (ORPHA:500, occasional); LEOPARD syndrome 1 (OMIM:151100, 2/9)
- PYCR1: Geroderma osteodysplastica (ORPHA:2078, occasional)
- RAB39B: early-onset parkinsonism-intellectual disability syndrome (OMIM:311510, 2/7)
- RAB3A (RAB3A, member RAS oncogene family): Spinocerebellar ataxia 52 (OMIM:621535, 1/1)
- RAB3GAP2: Autosomal recessive spastic paraplegia type 69 (ORPHA:401830, frequent)
- RAD51: mirror movements 1 (OMIM:157600, very rare); Familial congenital mirror movements (ORPHA:238722, very rare)
- RAF1: Noonan syndrome with multiple lentigines (ORPHA:500, occasional)
- RAI1: 17p11.2 microduplication syndrome (ORPHA:1713, very frequent); Potocki-Lupski syndrome (OMIM:610883)
- RAP1B: thrombocytopenia 11 with multiple congenital anomalies and dysmorphic facies (OMIM:620654, 4/4)
- RARS1: RARS-related autosomal recessive hypomyelinating leukodystrophy (ORPHA:438114, frequent); leukodystrophy, hypomyelinating, 9 (OMIM:616140, 2/2)
- RBPJ: Adams-Oliver syndrome 3 (OMIM:614814, 2/6)
- RBSN: Kariminejad neurodevelopmental syndrome (OMIM:620937, 1/2)
- RC3H1: hemophagocytic lymphohistiocytosis, familial, 6 (OMIM:618998, 1/1)
- RCBTB1: RCBTB1-related retinopathy (OMIM:617175, 3/10)
- RECQL4: rapadilino syndrome (OMIM:266280, 2/14)
- RNF135: Overgrowth-macrocephaly-facial dysmorphism syndrome (ORPHA:137634, occasional)
- RNU4ATAC: Lowry-Wood syndrome (OMIM:226960, 3/3); Roifman syndrome (OMIM:616651)
- RNU5B-1: neurodevelopmental disorder with seizures and joint laxity (OMIM:621302, 1/8)
- RPS6KA3 (ribosomal protein S6 kinase A3): intellectual developmental disorder, X-linked 19 (OMIM:300844, 2/2)
- RPS6KC1: neurodevelopmental disorder with spasticity, thin corpus callosum, and decreased brain white matter (OMIM:621460, 2/11)
- RREB1: 22q11.2 deletion syndrome (ORPHA:567, frequent)
- RSPRY1: Progressive spondyloepimetaphyseal dysplasia-short stature-short fourth metatarsals-intellectual disability syndrome (ORPHA:457395, frequent)
- RTL1: Kagami-Ogata syndrome due to maternal 14q32.2 hypermethylation (ORPHA:254534, very frequent)
- RTN4IP1: optic atrophy 10 with or without ataxia, impaired intellectual development, and seizures (OMIM:616732, 2/6)
- RUBCN: autosomal recessive spinocerebellar ataxia 15 (OMIM:615705, 2/2)
- RYR1: Autosomal recessive centronuclear myopathy (ORPHA:169186, occasional)
- SARDH: Sarcosinemia (ORPHA:3129, occasional)
- SBDS: Shwachman-Diamond syndrome 1 (OMIM:260400)
- SCN8A: Myoclonic epilepsy of infancy (ORPHA:86909, very frequent); cognitive impairment with or without cerebellar ataxia (OMIM:614306, 1/2)
- SCO2: cardioencephalomyopathy, fatal infantile, due to cytochrome c oxidase deficiency 1 (OMIM:604377, 1/2)
- SCYL1: acute infantile liver failure-cerebellar ataxia-peripheral sensory motor neuropathy syndrome (OMIM:616719, 1/3); Acute infantile liver failure-cerebellar ataxia-peripheral sensory motor neuropathy syndrome (ORPHA:466794, frequent)
- SDCCAG8: Senior-Loken syndrome 7 (OMIM:613615, 6/19)
- SEC24C (SEC24 homolog C, COPII component): 22q11.2 deletion syndrome (ORPHA:567, frequent)
- SELENOI: Autosomal recessive complex spastic paraplegia due to Kennedy pathway dysfunction (ORPHA:506353, frequent); spastic paraplegia 81, autosomal recessive (OMIM:618768, 3/3)
- SETD1B: intellectual developmental disorder with seizures and language delay (OMIM:619000, 1/2)
- SFXN4: growth and developmental delay-hypotonia-vision impairment-lactic acidosis syndrome (OMIM:615578, 1/2)
- SGSM3: autosomal recessive intellectual developmental disorder 84 (OMIM:620401, 5/5)
- SH2B1 (SH2B adaptor protein 1): Proximal 16p11.2 microdeletion syndrome (ORPHA:261197, frequent)
- SHH: solitary median maxillary central incisor syndrome (OMIM:147250, 3/14)
- SIN3A (SIN3 transcription regulator family member A): chromosome 15q24 deletion syndrome (OMIM:613406, 12/15); SIN3-related intellectual disability syndrome due to a point mutation (ORPHA:500166, very frequent)
- SIN3B: SIN3-related intellectual disability syndrome due to a point mutation (ORPHA:500166, very frequent)
- SKIC2: Trichohepatoenteric syndrome (ORPHA:84064, frequent)
- SKIC3: Trichohepatoenteric syndrome (ORPHA:84064, frequent)
- SKOR2: Valence-Farazi cerebellar ataxia syndrome (OMIM:621386, 1/1)
- SLC12A6: agenesis of the corpus callosum with peripheral neuropathy (OMIM:218000, 1/3)
- SLC18A2: brain dopamine-serotonin vesicular transport disease (OMIM:618049, 1/1)
- SLC25A24: Gorlin-Chaudhry-Moss syndrome (ORPHA:2095, occasional)
- SLC25A36 (solute carrier family 25 member 36): hyperinsulinemic hypoglycemia, familial, 8 (OMIM:620211, 1/1)
- SLC25A4: mitochondrial DNA depletion syndrome 12B (cardiomyopathic type), autosomal recessive (OMIM:615418, 1/1)
- SLC29A3: H syndrome (ORPHA:168569, occasional)
- SLC2A1: Paroxysmal exertion-induced dyskinesia (ORPHA:98811, very rare); encephalopathy due to GLUT1 deficiency (OMIM:606777, 1/3)
- SLC35A3: Autism spectrum disorder-epilepsy-arthrogryposis syndrome (ORPHA:370943, frequent)
- SMC1A: Atypical Rett syndrome (ORPHA:3095, occasional)
- SMPD1: Chronic neurovisceral acid sphingomyelinase deficiency (ORPHA:618891, occasional)
- SMS: X-linked intellectual disability, Snyder type (ORPHA:3063, occasional)
- SNRPN: Prader-Willi syndrome due to maternal uniparental disomy of chromosome 15 (ORPHA:98754, frequent); Prader-Willi syndrome due to paternal deletion of 15q11q13 type 2 (ORPHA:177904, occasional); Prader-Willi syndrome due to paternal deletion of 15q11q13 type 1 (ORPHA:177901, occasional); 1 more
- SOX11: intellectual developmental disorder with microcephaly and with or without ocular malformations or hypogonadotropic hypogonadism (OMIM:615866, 2/2)
- SOX3: intellectual developmental disorder, X-linked, with panhypopituitarism (OMIM:300123)
- SPART: Troyer syndrome (OMIM:275900, 2/2)
- SPEG (striated muscle enriched protein kinase): Autosomal recessive centronuclear myopathy (ORPHA:169186, occasional)
- SPG11: Autosomal recessive spastic paraplegia type 11 (ORPHA:2822, very frequent)
- SPRED2 (sprouty related EVH1 domain containing 2): Noonan syndrome 14 (OMIM:619745, 4/4)
- SPTBN2: Spectrin-associated autosomal recessive cerebellar ataxia (ORPHA:352403, frequent)
- SRCAP: Floating-Harbor syndrome (ORPHA:2044, frequent)
- SRP54 (signal recognition particle 54): Shwachman-Diamond syndrome 1 (OMIM:260400)
- SRPX2: rolandic epilepsy, impaired intellectual development, and speech dyspraxia, X-linked (OMIM:300643)
- SRRM2: intellectual developmental disorder, autosomal dominant 72 (OMIM:620439, 16/20)
- SRY: 45,X/46,XY mixed gonadal dysgenesis (ORPHA:1772, occasional)
- STAC3: Native American myopathy (ORPHA:168572, very rare)
- SUFU: Joubert syndrome 32 (OMIM:617757, 4/4)
- SYN1 (synapsin I): intellectual developmental disorder, X-linked 50 (OMIM:300115)
- TAC3: hypogonadotropic hypogonadism 10 with or without anosmia (OMIM:614839, occasional)
- TAF13: intellectual developmental disorder, autosomal recessive 60 (OMIM:617432, 4/4)
- TAF4: intellectual developmental disorder, autosomal dominant 73 (OMIM:620450, 1/1)
- TBC1D24: Myoclonic epilepsy of infancy (ORPHA:86909, very frequent)
- TBC1D2B: neurodevelopmental disorder with seizures and gingival overgrowth (OMIM:619323, 3/4)
- TBC1D7 (TBC1 domain family member 7): macrocephaly/megalencephaly syndrome, autosomal recessive (OMIM:248000, 4/4)
- TBK1: autoinflammation with arthritis and vasculitis (OMIM:620880, 2/4)
- TBX1: 22q11.2 deletion syndrome (ORPHA:567, frequent)
- TCF20 (transcription factor 20): developmental delay with variable intellectual impairment and behavioral abnormalities (OMIM:618430, 2/2)
- TCP1: intellectual developmental disorder with polymicrogyria and seizures (OMIM:621021, 1/1)
- TFAP2A: branchiooculofacial syndrome (OMIM:113620)
- TFAP2B: Char syndrome (OMIM:169100)
- TH: Autosomal recessive dopa-responsive dystonia (ORPHA:101150, occasional)
- THG1L: spinocerebellar ataxia, autosomal recessive 28 (OMIM:618800)
- THOC2: X-linked intellectual disability-short stature-overweight syndrome (ORPHA:457240, frequent)
- TIMM8A (translocase of inner mitochondrial membrane 8A): deafness dystonia syndrome (OMIM:304700, 1/1)
- TKT: Transketolase deficiency (ORPHA:488618, frequent)
- TMEM63C: spastic paraplegia 87, autosomal recessive (OMIM:619966, 5/5)
- TRIM37: mulibrey nanism (OMIM:253250, 4/42)
- TRIO (trio Rho guanine nucleotide exchange factor): Micrognathia-recurrent infections-behavioral abnormalities-mild intellectual disability syndrome (ORPHA:476126, very frequent)
- TSPAN12: Familial exudative vitreoretinopathy (ORPHA:891, occasional)
- TSPOAP1 (TSPO associated protein 1): Autosomal recessive dopa-responsive dystonia (ORPHA:101150, occasional)
- TTC19: mitochondrial complex III deficiency nuclear type 2 (OMIM:615157, 1/4)
- TTN: Autosomal recessive centronuclear myopathy (ORPHA:169186, occasional)
- UBE3A: Angelman syndrome due to a point mutation (ORPHA:411511, frequent)
- UBR5 (ubiquitin protein ligase E3 component n-recognin 5): neurodevelopmental disorder with speech delay and behavioral abnormalities (OMIM:621372, 4/4)
- UFD1 (ubiquitin recognition factor in ER associated degradation 1): 22q11.2 deletion syndrome (ORPHA:567, frequent)
- UNC13A: neurodevelopmental disorder with speech delay, movement abnormalities, and seizures (OMIM:621456, 2/2)
- UPF3B: intellectual developmental disorder, X-linked, syndromic 14 (OMIM:300676, 4/4)
- VPS13D: autosomal recessive cerebellar ataxia-saccadic intrusion syndrome (OMIM:607317, 1/12)
- VPS16 (VPS16 core subunit of CORVET and HOPS complexes): dystonia 30 (OMIM:619291, 2/19)
- VRK1: pontocerebellar hypoplasia type 1A (OMIM:607596, 1/2)
- WAC: Facial dysmorphism-developmental delay-behavioral abnormalities syndrome due to WAC point mutation (ORPHA:466950, very frequent)
- WDR11 (WD repeat domain 11): intellectual developmental disorder, autosomal recessive 78 (OMIM:620237, 5/6)
- WDR48: Autosomal recessive spastic paraplegia type 60 (ORPHA:401800, frequent)
- YWHAZ (tyrosine 3-monooxygenase/tryptophan 5-monooxygenase activation protein zeta): Popov-Chang syndrome (OMIM:618428, 4/4)
- YY1: Gabriele-de Vries syndrome (ORPHA:506358, frequent)
- ZC4H2: Wieacker-Wolff syndrome (ORPHA:3454, very frequent); Wieacker-Wolff syndrome (OMIM:314580)
- ZFR: Autosomal recessive spastic paraplegia type 71 (ORPHA:401840, frequent)
- ZFX (zinc finger protein X-linked): intellectual developmental disorder, X-linked, syndromic 37 (OMIM:301118, 5/14)
- ZMYM2: neurodevelopmental-craniofacial syndrome with variable renal and cardiac abnormalities (OMIM:619522, 2/19)
- ZMYND11: intellectual developmental disorder, autosomal dominant 30, with speech delay and behavioral abnormalities (OMIM:616083, 7/7)
- ZNF341: hyper-IgE recurrent infection syndrome 3, autosomal recessive (OMIM:618282, 6/8)
- ZNF408: Familial exudative vitreoretinopathy (ORPHA:891, occasional)
- ZNF462: Weiss-Kruszka syndrome (OMIM:618619)
- ZSCAN10 (zinc finger and SCAN domain containing 10): otofacial neurodevelopmental syndrome (OMIM:620910, 1/7)

Genes in whose patients this phenotype was looked for and not seen (2):
- SRPK3 (SRSF protein kinase 3): intellectual developmental disorder, X-linked 114 (OMIM:301134, 0/8)
- EYA1 (EYA transcriptional coactivator and phosphatase 1): Otofaciocervical Syndrome 1 (OMIM:166780, 0/1)
